Organism: Homo sapiens
Source: Enrichr library Rare Diseases AutoRIF ARCHS4 Predictions
Set type: genes associated with a disease
Resource: https://amp.pharm.mssm.edu/geneshot/

Genes (200):
ABCA6, AC008072.1, AC068279.3, ACOT11, ADAM32, ADAMTSL3, ADGB, ADGRE2, ADORA2A, AKAP13, AKR1B15, AL023806.1, ALPK1, AMPD3, ANXA11, AP002962.1, APOL4, APOL6, ARAP2, ARHGAP10, ARHGAP31, ASB3, ASTN2, ATP10B, ATP9B,
ATXN3, B3GNT5, B4GALNT2, BLOC1S6, C4BPB, CCDC122, CCDC125, CCDC144A, CCDC169, CCR5, CD274, CDC27, CDC27P1, CECR7, CFAP54, CFAP69, CFLAR, CHFR, CLIP1, CLN5, CTSB, CYB5R4, CYB5R5, DDHD1, DNAJC10,
DNHD1, DNM1P51, DRAM1, DST, DYNAP, EFCAB3, EHD1, EPG5, EPPIN, ERVW-1, FAM228B, FAM241A, FBXO15, FCRL5, FLVCR2, FRK, FSIP2, GBP4, GOLGA2P5, GPR137B, HAPSTR1, HELB, HIVEP2, HLA-DQA1, HLA-L,
HTN1, ICAM1, IGFL4, IL15RA, IL1RAP, IL1RN, IRAK2, ISG20, KCNV1, KIAA1328, KIAA1671, KIFC3, KMO, KYNU, LILRB4, LIMD1, LRBA, MACF1, MED15, MIPOL1, MMP19, MOB3C, MORC4, MSC, MTRFR,
MX2, MYLK3, MYORG, N4BP1, NEDD4, NEURL3, NFAT5, NFATC3, NFE2L2, NFKB1, NINJ1, NIPAL4, NOPCHAP1, NPC1, NPLOC4, NR3C1, NXNL2, ODF2L, PARP12, PARP14, PCNX1, PCSK5, PDE4DIP, PGBD2, PLA2G7,
PLAUR, PML, POLR1HASP, POTEC, PRKCH, RDH16, REL, REXO1L1P, RILPL2, RIPK1, RNF19B, RNF213, ROCK1P1, RP11-455G16.1, RPAP2, SASH1, SCART1, SFT2D2, SHC4, SLAMF7, SLC22A25, SLFN12L, SLFN5, SMAD2, SMG1,
SOD2, SP100, SPATA6L, SPHK1, SPTLC3, SQOR, SRD5A1, SSX6P, STARD8, SULT1B1, SYNE3, SZT2, TBC1D2B, TBC1D8, TCAF2, TEX35, TEX9, TFPI, THADA, TICAM1, TIGD1, TMBIM1, TMEM182, TMEM212, TMEM45A,
TNIP1, TOM1, TPH2, TRAF1, TRAPPC10, TRIM4, TTC34, TTC7B, UBR4, UTS2B, VPS13B, VPS13D, WDPCP, WHAMMP3, WTIP, XAF1, ZC3H11D, ZFYVE26, ZNF37A, ZNF471, ZNF562, ZNF670-ZNF695, ZNF780A, ZNFX1, ZNRF2

Gene list: Gnathostoma Infection
